Organism: Homo sapiens
Source: Enrichr library GO Biological Process 2026
Set type: genes annotated to a Gene Ontology biological process
Resource: http://www.geneontology.org/

Genes (58):
- CRIPTO (cripto, EGF-CFC family member)
- CITED2 (Cbp/p300 interacting transactivator with ED-rich tail 2)
- CIROP (ciliated left-right organizer metallopeptidase)
- CFAP52 (cilia and flagella associated protein 52)
- PIERCE2 (piercer of microtubule wall 2)
- MKKS (MKKS centrosomal shuttling protein)
- CNOT3 (CCR4-NOT transcription complex subunit 3)
- KIF3B (kinesin family member 3B)
- FOXJ1 (forkhead box J1)
- CRIPTO3 (cripto, EGF-CFC family member 3)
- BBS7 (Bardet-Biedl syndrome 7)
- LEFTY1 (left-right determination factor 1)
- GALNT11 (polypeptide N-acetylgalactosaminyltransferase 11)
- ARL6 (ARF like GTPase 6)
- RFX3 (regulatory factor X3)
- NEK8 (NIMA related kinase 8)
- CFAP45 (cilia and flagella associated protein 45)
- TBX1 (T-box transcription factor 1)
- NODAL (nodal growth differentiation factor)
- DNAAF19 (dynein axonemal assembly factor 19)
- CFAP53 (cilia and flagella associated protein 53)
- NOTCH1 (notch receptor 1)
- PIERCE1 (piercer of microtubule wall 1)
- ODAD2 (outer dynein arm docking complex subunit 2)
- STIL (STIL centriolar assembly protein)
- OFD1 (OFD1 centriole and centriolar satellite protein)
- BICC1 (BicC family RNA binding protein 1)
- CFC1 (cryptic, EGF-CFC family member 1)
- ENKUR (enkurin, TRPC channel interacting protein)
- SHH (sonic hedgehog signaling molecule)
- CIROZ (ciliated left-right organizer protein containing ZP-N domains)
- DNAI1 (dynein axonemal intermediate chain 1)
- FOXH1 (forkhead box H1)
- MEGF8 (multiple EGF like domains 8)
- SMO (smoothened, frizzled class receptor)
- DNAAF11 (dynein axonemal assembly factor 11)
- DNAH11 (dynein axonemal heavy chain 11)
- PKD1L1 (polycystin 1 like 1, transient receptor potential channel interacting)
- NPHP3 (nephrocystin 3)
- NOMO3 (NODAL modulator 3)
- DNAAF1 (dynein axonemal assembly factor 1)
- ZIC3 (Zic family zinc finger 3)
- DNAAF4 (dynein axonemal assembly factor 4)
- SMAD2 (SMAD family member 2)
- CCDC40 (coiled-coil domain 40 molecular ruler complex subunit)
- NCLN (nicalin)
- ODAD4 (outer dynein arm docking complex subunit 4)
- CCDC39 (coiled-coil domain 39 molecular ruler complex subunit)
- DNAH5 (dynein axonemal heavy chain 5)
- PITX2 (paired like homeodomain 2)
- DLL1 (delta like canonical Notch ligand 1)
- DAND5 (DAN domain BMP antagonist family member 5)
- MMP21 (matrix metallopeptidase 21)
- DNAI2 (dynein axonemal intermediate chain 2)
- PKD2 (polycystin 2, transient receptor potential cation channel)
- ODAD3 (outer dynein arm docking complex subunit 3)
- CER1 (cerberus 1, DAN family BMP antagonist)
- CFC1B (cryptic, EGF-CFC family member 1B)

Gene list: Determination of Left/Right Symmetry (GO:0007368)
